Organism: Homo sapiens
Source: miEAA, GO Annotations indirect mature

microRNAs (248):
hsa-let-7b-5p, hsa-let-7c-5p, hsa-miR-1-3p, hsa-miR-101-3p, hsa-miR-105-5p, hsa-miR-106a-5p, hsa-miR-106b-5p, hsa-miR-10b-5p, hsa-miR-1181, hsa-miR-1197, hsa-miR-122-5p, hsa-miR-124-3p, hsa-miR-1244, hsa-miR-1246, hsa-miR-1255a, hsa-miR-1255b-5p, hsa-miR-125a-5p, hsa-miR-125b-5p, hsa-miR-126-3p, hsa-miR-1270, hsa-miR-1277-3p, hsa-miR-1277-5p, hsa-miR-128-3p, hsa-miR-129-5p, hsa-miR-1305,
hsa-miR-130b-3p, hsa-miR-137-3p, hsa-miR-138-2-3p, hsa-miR-138-5p, hsa-miR-139-5p, hsa-miR-140-5p, hsa-miR-142-5p, hsa-miR-143-3p, hsa-miR-144-3p, hsa-miR-145-5p, hsa-miR-146a-5p, hsa-miR-148b-3p, hsa-miR-153-5p, hsa-miR-155-5p, hsa-miR-17-5p, hsa-miR-181a-5p, hsa-miR-190a-3p, hsa-miR-1914-5p, hsa-miR-192-3p, hsa-miR-194-5p, hsa-miR-196a-5p, hsa-miR-196b-5p, hsa-miR-198, hsa-miR-199a-5p, hsa-miR-199b-5p,
hsa-miR-200b-3p, hsa-miR-200c-3p, hsa-miR-204-5p, hsa-miR-208a-5p, hsa-miR-208b-5p, hsa-miR-20a-5p, hsa-miR-20b-5p, hsa-miR-21-5p, hsa-miR-211-5p, hsa-miR-214-3p, hsa-miR-216b-3p, hsa-miR-218-5p, hsa-miR-222-3p, hsa-miR-223-5p, hsa-miR-23a-3p, hsa-miR-23b-3p, hsa-miR-24-3p, hsa-miR-2681-5p, hsa-miR-26a-5p, hsa-miR-26b-5p, hsa-miR-27b-3p, hsa-miR-27b-5p, hsa-miR-296-3p, hsa-miR-296-5p, hsa-miR-297,
hsa-miR-29a-3p, hsa-miR-29b-3p, hsa-miR-29c-3p, hsa-miR-302a-3p, hsa-miR-302a-5p, hsa-miR-302b-3p, hsa-miR-302c-3p, hsa-miR-302d-3p, hsa-miR-302e, hsa-miR-30a-3p, hsa-miR-30a-5p, hsa-miR-30b-5p, hsa-miR-30c-1-3p, hsa-miR-30c-5p, hsa-miR-30d-5p, hsa-miR-30e-5p, hsa-miR-3169, hsa-miR-326, hsa-miR-329-3p, hsa-miR-335-3p, hsa-miR-335-5p, hsa-miR-338-3p, hsa-miR-340-5p, hsa-miR-345-3p, hsa-miR-34a-5p,
hsa-miR-34b-3p, hsa-miR-34c-5p, hsa-miR-3609, hsa-miR-3613-3p, hsa-miR-3617-5p, hsa-miR-362-3p, hsa-miR-363-3p, hsa-miR-3682-3p, hsa-miR-371a-5p, hsa-miR-372-3p, hsa-miR-373-3p, hsa-miR-375-3p, hsa-miR-376a-3p, hsa-miR-376b-3p, hsa-miR-377-3p, hsa-miR-378a-3p, hsa-miR-378b, hsa-miR-378c, hsa-miR-378d, hsa-miR-378e, hsa-miR-378f, hsa-miR-378h, hsa-miR-378i, hsa-miR-381-5p, hsa-miR-3924,
hsa-miR-3943, hsa-miR-3973, hsa-miR-410-3p, hsa-miR-411-5p, hsa-miR-412-3p, hsa-miR-421, hsa-miR-422a, hsa-miR-4251, hsa-miR-4282, hsa-miR-429, hsa-miR-4319, hsa-miR-4323, hsa-miR-4324, hsa-miR-4422, hsa-miR-4432, hsa-miR-4434, hsa-miR-4480, hsa-miR-449a, hsa-miR-4501, hsa-miR-450b-5p, hsa-miR-4516, hsa-miR-452-5p, hsa-miR-4531, hsa-miR-4638-3p, hsa-miR-466,
hsa-miR-4660, hsa-miR-4666a-5p, hsa-miR-4668-5p, hsa-miR-4676-3p, hsa-miR-4683, hsa-miR-4690-5p, hsa-miR-4693-5p, hsa-miR-4698, hsa-miR-4700-3p, hsa-miR-4719, hsa-miR-4732-3p, hsa-miR-4740-5p, hsa-miR-4742-5p, hsa-miR-4752, hsa-miR-4755-5p, hsa-miR-4787-3p, hsa-miR-4793-5p, hsa-miR-4796-3p, hsa-miR-4802-3p, hsa-miR-489-3p, hsa-miR-494-3p, hsa-miR-5003-3p, hsa-miR-5006-3p, hsa-miR-5011-5p, hsa-miR-505-3p,
hsa-miR-506-3p, hsa-miR-5088-3p, hsa-miR-515-5p, hsa-miR-5196-3p, hsa-miR-519d-3p, hsa-miR-519d-5p, hsa-miR-519e-5p, hsa-miR-520a-3p, hsa-miR-520b-3p, hsa-miR-520c-3p, hsa-miR-520d-3p, hsa-miR-520e-3p, hsa-miR-520g-3p, hsa-miR-520h, hsa-miR-522-3p, hsa-miR-524-5p, hsa-miR-526b-3p, hsa-miR-539-5p, hsa-miR-548ah-5p, hsa-miR-548c-3p, hsa-miR-548l, hsa-miR-548n, hsa-miR-548u, hsa-miR-5589-3p, hsa-miR-5590-3p,
hsa-miR-562, hsa-miR-567, hsa-miR-5695, hsa-miR-5703, hsa-miR-574-5p, hsa-miR-587, hsa-miR-603, hsa-miR-607, hsa-miR-6083, hsa-miR-615-3p, hsa-miR-620, hsa-miR-623, hsa-miR-624-3p, hsa-miR-625-5p, hsa-miR-627-3p, hsa-miR-638, hsa-miR-641, hsa-miR-646, hsa-miR-6507-3p, hsa-miR-670-5p, hsa-miR-6744-5p, hsa-miR-675-3p, hsa-miR-676-5p, hsa-miR-6761-3p, hsa-miR-6769a-3p,
hsa-miR-6833-5p, hsa-miR-6835-3p, hsa-miR-6857-3p, hsa-miR-6867-5p, hsa-miR-6882-5p, hsa-miR-7159-5p, hsa-miR-7161-5p, hsa-miR-765, hsa-miR-7844-5p, hsa-miR-7847-3p, hsa-miR-7853-5p, hsa-miR-8063, hsa-miR-8070, hsa-miR-8485, hsa-miR-877-5p, hsa-miR-888-5p, hsa-miR-892c-3p, hsa-miR-9-3p, hsa-miR-9-5p, hsa-miR-92a-3p, hsa-miR-93-5p, hsa-miR-935, hsa-miR-98-5p

microRNA set: neuronal stem cell population maintenance (GO:0097150)
